Organism: Homo sapiens
Source: Harmonizome dataset GeneRIF Biological Term Annotations
Set type: biological term
Association: gene-biological term associations from literature-supported statements describing functions of genes
Measurement: association by literature curation

Genes (90):
KLF1, MIR217, LEP, TCF3, ETV6, SRC, ACVR1, E2F3, KDR, KLF4, ABL1, FKBP5, DYSF, KIT, IDH1, CLEC1B, ENPP4, NR3C1, MMP10, MGMT, BMI1, HLF, NAA40, TNFSF15, BCR,
CA9, CYP2C9, DNMT3B, PSD4, POR, DDX3X, HIF1A, WEE1, MAP2K1, EYA4, TERT, RET, CLEC4E, TFRC, CLEC4D, VEGFA, RHOA, HSD11B1, NCOA2, SIX1, UGT1A1, SYK, CASP6, CD52, GJA1,
BACE1, DACH1, MIR126, TP53, KRAS, GDNF, IDH2, CFTR, IL15, SIRT2, CXCL8, EGFR, CDCP1, PTGIR, ROCK2, HMGA2, EIF4E, CBFB, ITK, PTEN, MTHFR, ROCK1, SNCA, BIRC5, DNMT3A,
ENPP1, TNF, MPO, PIK3CG, IL2RA, HMGA1, MET, MYD88, GPBAR1, CUL5, MIR191, MTOR, PRKDC, RUNX1, FGFR2

Gene list: rational
